# SKMEL2 SKIN

Organism: Homo sapiens
Source: Enrichr library Cancer Cell Line Encyclopedia
Set type: genes highly expressed in a cancer cell line relative to other lines
Resource: https://portals.broadinstitute.org/ccle/home

Genes (228):
MARCHF3 ABCB5 ABCD1 ABCG5 ADGRG7 ANGPTL7 APOD APOLD1 ARHGEF11 ATOX1 ATP1A1-AS1 ATP6V0A4 ATP6V0D2 AXDND1 BAAT BCAS3 BEST1 BMX C10orf90 C22orf46P C4orf54 C8orf48 CA14 CAHM CAPN3
CCDC134 CCDC152 CD5L CDH19 CFAP95 CHL1-AS2 CITED1 CNDP1 COL11A2 COX7B2 CPN1 CSF2RA CUBN DCT DESI1 DIPK1C DNAH6 DYDC2 EDNRB ENTHD1 FAM133A FAM167B FCRLA FILIP1 FMN1
FOLH1 FOXR2 FSTL5 GAL3ST4 GBA3 GJB1 GLUD2 GPR143 GPR65 GYG2 H1-9P HCCAT5 HHAT HSPA6 IDI2-AS1 IGSF3 IGSF8 IL1RAPL1 IMMP2L INPP5F IQCF4P ITIH3 KCNAB1 KCNN2 KIAA1210
KIAA1755 KRT27 LHFPL1 LINC00052 LINC00189 LINC00327 LINC00518 LINC00520 LINC00589 LINC01588 LINC01711 LINC02915 LOC100009676 LOC100127888 LOC100128640 LOC100129662 LOC100131067 LOC100132735 LOC100289361 LOC100505592 LOC100505875 LOC100505989 LOC100506258 LOC100506267 LOC100506358
LOC100506459 LOC100506895 LOC100507008 LOC100507039 LOC100507065 LOC100507194 LOC100507477 LOC151760 LOC152225 LOC157273 LOC257358 LOC285000 LOC285401 LOC285501 LOC340357 LOC386597 LOC387895 LOC643783 LOC645591 LOC646268 LOC728024 LPP-AS2 LRAT LRGUK LRRC15
LURAP1 LUZP4 LVRN MAF MAGEA10 MAGEA11 MAGEA8 MAGEB1 MAGEB2 MAGEB6 MAGEC1 MAGEC2 MAT1A MBL2 MC1R MFSD12 MGC16025 MGC16275 MLANA MMP8 MPZ MYL1 MYOT MYOZ2 NAA11
NAGA NDUFA6 NGFR NPFFR2 NRG3 OMG OTUD7B PAEP PARD6G PCLO PEX5L PFKFB4 PHF5A PLP1 PMEL PMP2 POLR2F POLR3H PPFIA1 PPY RADIL RDH8 RGS1 RLBP1 RNF125
RNF17 ROPN1 RPL10L RTL9 S100A1 S100B SAGE1 SCRG1 SERPINA3 SERPINA5 SHC4 SLAMF7 SLAMF9 SLC19A3 SLC25A17 SLC2A11 SLC39A12 SLC5A9 SLITRK1 SNU13 SOX10 SOX6 SOX8 SPATA31D1 SPECC1
SPRING1 SSX1 SSX3 SSX5 ST8SIA1 STK32A SUFU SYNPO2L TBC1D16 TEKT5 TEX11 TEX56P TIGD4 TMEM232 TRIM48 TRIM63 TTYH2 TXK TYR UCN2 VPS13D VXN WDR46 XPNPEP3 XYLB
ZCCHC17 ZNF208 ZNF697
